# inositol biosynthetic process

Organism: Nakaseomyces glabratus CBS 138
Source: Gene Ontology annotations
Aspect: biological process
Evidence codes: IMP mutant phenotype

The chemical reactions and pathways resulting in the formation of inositol, 1,2,3,4,5,6-cyclohexanehexol, a growth factor for animals and microorganisms.

Genes annotated directly (2):
- INO2 (Ino2p): acts upstream of or within, IMP PMID:19875437
- INO4 (Ino4p): acts upstream of or within, IMP PMID:19875437

Identifier: GO:0006021
Synonyms: inositol anabolism; inositol biosynthesis; inositol formation; inositol synthesis; vitamin Bh biosynthesis; vitamin Bh biosynthetic process
Parent terms: is a inositol metabolic process; is a polyol biosynthetic process
